# mitochondrial fusion

Organism: Gallus gallus
Source: Gene Ontology annotations
Aspect: biological process
Evidence codes: IBA biological aspect of ancestor; IEA electronic annotation; ISS sequence or structural similarity

Merging of two or more mitochondria within a cell to form a single compartment.

Genes annotated directly (9):
- OPA1 (OPA1, mitochondrial dynamin like GTPase): involved in, IBA; IEA; ISS
- MCL1 (MCL1 apoptosis regulator, BCL2 family member): involved in, IBA
- A0A8V0ZC85: involved in, IBA
- MIGA2 (mitoguardin 2): involved in, IEA; IBA
- MFN2 (mitofusin 2): involved in, IEA; IBA
- MFN1 (mitofusin 1): involved in, IEA; IBA
- SRL (sarcalumenin): involved in, IBA
- RCC1L (RCC1 like): involved in, IBA; IEA
- GDAP1 (ganglioside induced differentiation associated protein 1): involved in, IBA; IEA

Genes annotated directly: involved in, IEA (10):
- FUNDC1 (FUN14 domain containing 1)
- PLD6 (phospholipase D family member 6)
- THG1L (tRNA-histidine guanylyltransferase 1 like)
- NME3 (NME/NM23 nucleoside diphosphate kinase 3)
- MIGA1 (mitoguardin 1)
- CHCHD3 (coiled-coil-helix-coiled-coil-helix domain containing 3)
- USP30 (ubiquitin specific peptidase 30)
- PARL (presenilin associated rhomboid like)
- TRABD (TraB domain containing)
- SIRT3 (sirtuin 3)

Further genes annotated to more specific terms (3):
- FAM210A (family with sequence similarity 210 member A)
- OMA1 (OMA1 zinc metallopeptidase)
- STOML2 (stomatin like 2)

Identifier: GO:0008053
Synonyms: mitochondrion fusion
Parent terms: is a mitochondrion organization; is a organelle fusion
Child terms with annotated genes: stress-induced mitochondrial fusion (2); mitochondrial outer membrane fusion (1); mitochondrial inner membrane fusion (3)
